endometrial neoplasms
Homo sapiens, Harmonizome dataset GAD Gene-Disease Associations

Set type: disease
Association: gene-disease associations curated from genetic association studies
Measurement: genetic association by data aggregation from genome-wide association and other genetic association studies

Genes (58):
AKT1, AR, BRCA1, BRCA2, CCL2, COMT, CYP11A1, CYP17A1, CYP19A1, CYP1A1, CYP1A2, CYP1B1, EGFR, ENOSF1, ERBB2, ESR1, ESR2, GSTM1, GSTP1, GSTT1, HNF1B, HSD17B1, IGF1, IGF2, IGFBP1,
IGFBP3, IRS2, KRAS, LTA, MDM2, MLH1, MSH2, MSH6, MTHFR, NCOA3, NME1, NOD1, NOD2, PGR, PIK3C2A, PIK3CA, POT1, PTEN, SHBG, SRD5A2, STAR, SULT1A1, SULT1E1, TERF1, TERF2,
TERT, TLR2, TLR4, TLR9, TNKS2, TP53, TYMS, UGT1A1
